# WAY-274029

Organism: Homo sapiens
Source: Probes & Drugs

Targets (6):
- ALDH1A1 (aldehyde dehydrogenase 1 family member A1): biochemical pActivity 4.4
- FFP: biochemical pActivity 5.0
- TSHR (thyroid stimulating hormone receptor): biochemical pActivity 4.6
- TGR: biochemical pActivity 4.25
- GAA (alpha glucosidase): biochemical pActivity 4.35
- FBXO3 (F-box protein 3): biochemical pActivity 4.6
